ISL1
Homo sapiens, miEAA, miRTarBase mature

microRNAs (3):
hsa-let-7d-5p, hsa-miR-561-3p, hsa-miR-128-3p
